Organism: Homo sapiens
Source: Harmonizome dataset ChEA Transcription Factor Targets (part 1 of 2)
Set type: transcription factor
Association: target gene-transcription factor associations from low-throughput or high-throughput transcription factor functional studies
Measurement: association by data aggregation

Genes (4013):
UBE2E3, TMCO4, SLCO5A1, DCAF5, NXN, UBE2O, F2R, ABLIM1, E2F6, MAPKAP1, CPT1A, BRDT, FRRS1, CHAF1A, MEIS2, PRKCB, ACOXL, NUDT13, DLGAP1, RBFA, MSN, CCDC178, TTC1, ANAPC13, GPT2,
TTYH3, CDAN1, ENTREP1, PLCXD3, KLHL3, CD274, TMEM119, ACER2, FRMD1, TTN, OR2T10, CALN1, TRPM7, MYO1A, EMC1, GNB2, EDAR, RNLS, HYDIN, PAGE1, GBX2, OR10P1, ALX4, MYPOP, PHKB,
RAN, ACOX2, COPB1, GPR75, LOC145474, HELQ, BMP10, GCN1, FSTL4, TSPAN8, CSRP1, RNF169, LRRC37A, MRPS16, GOLGA4, RNF24, BRD10, MAP3K10, OR5T3, LINC00174, ATMIN, UQCC1, GAN, BAGE, OR7A17,
EFCAB11, SPTSSB, SRPRA, CPA6, SYT4, GNG12, ZMIZ2, TEKT5, TENT2, ARNT, AFP, HRH4, ZBTB32, GHR, CIMAP2, PRDM2, IHO1, GCNT4, ARL15, ZNF365, OR1B1, DAAM1, TOX, SLC4A10, C1orf115,
COL4A3, ENOX1, RAPGEF1, NKAIN1, TFRC, NLRP5, DNAH12, ZCCHC2, CDIN1, SH3TC2, BMPR1B, TEX264, ZBTB26, AGAP6, SPOCK1, UNC5B, ZNF236, GATA5, FBXW7, PPP2R5A, FGF18, ARL6IP6, GPR141, USP7, NGF,
PKD1L1, SETBP1, OR52D1, CASC2, PCBP3, ASAH2B, BMP7, KAT6B, SCG2, SCMH1, HDGFL1, DCAF1, SYNC, PDCL3, AOAH, DPT, WWC2, KRT38, ACSM4, SLC17A6, WDR75, VEGFC, SLC37A3, TNPO1, TRIM16,
REG3G, HERC4, NASP, MYOF, IGFBP5, CCDC69, ATP10A, BAZ1B, INTS9, LSM8, CNDP1, SCNN1G, OPHN1, ARL4A, CCDC148, ZNF510, HSPA4L, CHL1, MED30, LTBP1, GDF2, AKR1E2, HEMK1, CAMK2D, COX5A,
KLF13, SLC2A13, ATP6V0B, IL6ST, RRP15, LRRC7, LARGE1, MGP, SUZ12, MAN1A1, ASZ1, FSTL1, EFCAB14, COMMD7, ANKS1B, SRSF4, CNR2, PDE4D, OR5K1, CHRNA5, LINC01565, SLITRK2, EXO5, ENPP6, PTPRR,
TDRD7, BATF2, RNF135, TBC1D32, FLJ46347, SDHAP1, WNT5B, NOTCH2, TLE4, PPP1R17, RNF13, AFAP1, RSPRY1, RYK, ZNF217, MICAL1, TPGS2, ARAP2, PRKCH, OBP2A, CR1, CFAP299, PCCB, OR8S1, MYO1B,
ASPH, PITPNM2, DIP2A, LOC729164, XPO5, SMURF1, BARHL2, CREBRF, SBF2, DEPTOR, CLSTN1, PPIG, STX7, SLC25A23, TGFB1, OSTCP1, STX16, DDI2, NOX1, TIMP4, PTPRK, GFI1B, ABCC1, EIF5B, PDE3A,
DDAH1, NPY6RP, MRPL3, NDUFAF2, CNBD1, NELL2, FUT8, SDC3, ZNF320, FA2H, PBX3, TENT5C, CELF5, ERCC4, CYP2C19, CCDC126, MOXD1, SPSB1, SLC8A1, NENF, ERG, NFATC2, DDX47, EBF1, SOCS5,
AP1S3, HOXC13, ANXA2P3, HOMER1, CGA, TNFAIP2, MDN1, FRMD3, GYG1, CDC42EP4, PDZD2, GDPD1, STMN2, COL28A1, DCHS2, RPIA, NKD1, NPSR1, RAB22A, FANCG, TOMM7, DPP10, ING2, B3GNT7, CAPN9,
EPB41L3, RNF180, LRRN2, TRPM8, GSDME, PIGK, SIX2, COPB2, PTPRG, SLC1A7, EXT2, PER2, SAMD9, NAALADL2, FCHO2, ALX1, ATP9B, ATRNL1, ITPRID1, USP6NL, ZFP90, TAGLN2, PLPPR1, TJP1, COG3,
INPP4A, UBAP2, RPS21, ABCA4, NUTF2, PHF2, DSE, MAPRE2, AKT3, CNGB1, CXCR4, CUL4A, OR10J1, RPL32P3, ZMIZ1, FURIN, FBXL17, RHBDL3, SLC24A4, FAM135B, MED9, DEFB123, FASTKD1, SBNO2, KLRF1,
KIRREL1, ANKH, TBC1D3F, RPS27, CADPS2, TIMM17A, PCCA, MAP3K21, EBF3, CFAP70, UGT1A6, ANKUB1, ACHE, SLC25A12, CDH1, PKHD1, MAN2B1, PIGR, NIF3L1, WDPCP, LRRN1, AQR, OTULINL, DNPEP, FFAR2,
ARFGEF3, RERE, STXBP5L, C19orf38, DAB2IP, ATP2B2, LAIR2, TMEM245, DSC2, BCYRN1, DSCR4, SGIP1, ADAMTS2, PSG3, ANKRD55, ELP4, HNF4A, HSPA4, PACSIN2, SUPT20H, NCAM2, FAM131B, SLC40A1, NEUROD6, SCARA3,
ZSCAN29, ZNF177, KLF17, ZFYVE1, DPP8, TTLL7, PSTPIP1, ZNF229, MTG2, EPCIP, NDFIP1, DIRC3, KCNQ4, DPPA4, DDX31, HEMGN, EPG5, GPR55, SOX14, ADAM18, CELF4, BET1, TLX3, MRM1, ZBTB21,
DUSP16, VWA8, CCNA1, BMPER, LCORL, ACOX3, CNTN3, HAP1, CCDC174, PMVK, SCN10A, NRIP3, FGR, ICA1L, ACKR2, CTNND2, CCN5, ERO1B, RFXAP, OR6B3, FBXO28, PRKCA, DGKB, YWHAE, BBC3,
ZNF561, UBP1, PATL1, PPP1R2B, DGKH, TPK1, IMMP2L, GLCE, SCN8A, VSNL1, TOP3B, KCNQ3, TACC1, COQ10B, RAB38, CFAP53, CACHD1, STK33, ZW10, OR2T2, MYH11, TMPRSS11D, TRIM54, PIGG, SUN5,
ZWINT, CALM1, TTC28, SPA17, SLC27A6, PMP22, EIF3M, PAM, XTBD1, FLVCR2, BEND6, CYSTM1, CD46, SLCO1B7, TEAD1, JRK, FAM78B, LRRC10, FAM219A, GATA3, DRD5, PRMT3, NDEL1, ARMH1, ABCA5,
PAX5, TNIK, PHACTR4, MYL10, CSNK1A1, RTN1, ANAPC1, TMEM106A, NAA15, CHST2, VXN, SLAMF7, AGXT2, DIRAS2, RPF2, TBL1XR1, MAL2, GABRA2, GRPEL1, MSTN, ST3GAL1, CDK14, MICAL3, SLC18A2, ARID5B,
SLC9A8, TM4SF20, AK3, PCAT4, C14orf39, PPM1H, GPD2, ZSWIM6, MAP4K3, LINC02145, MRPL36, LAMP1, CARMIL1, MICU1, PTGER3, FOXN3, LARP4B, SGCA, INPP5A, TRIML2, TLK2, STC1, BPTF, PLEKHM3, PODXL,
TMEM17, FGD4, LHX6, LRCH1, ASIC2, GDAP1, OGG1, RPRD1B, MYO7A, NPAP1, UBR5, ELFN2, PPCS, ERRFI1, TSEN2, ATP2B4, PADI1, WDR49, CCL20, LBR, TRDN, CACNA1A, NOSIP, PDCD6IP, TTLL9,
C1QL2, URI1, KIF3A, YES1, PIGC, LRIG1, RAB7A, LIMS1, SPIN2A, ANO3, ARHGEF11, SECISBP2, BIVM, NOTCH1, ADGRB3, ARHGEF16, TGIF1, UNC45B, FAM201A, ABCC6, ZEB2, APLF, LRRK1, MRPS27, ARHGEF19,
SCTR, CHCHD5, USP25, IMMP1L, COL27A1, FRMD4A, FUBP3, ANXA2P2, RYR1, ALG5, PHTF2, RGS6, IQCK, SIX1, TCAIM, GASK1B, WDR47, TMED9, KLHL7, CDH18, CDH5, CCRL2, XKR6, RAD18, DUSP29,
MACO1, OR2Y1, FRMD5, SARAF, ANXA2, LCN1, SPG7, SYT9, KCNQ1OT1, PPP4R4, LRATD1, CCDC68, SACK1D, IMPDH1, AFF3, PIWIL2, ABHD17B, PGBD5, PLS1, RAP1GAP2, SLC12A2, MPZL1, PRKCQ, DNAH3, ECM2,
TBX4, CPS1, IQCB1, TMEM270, FCAMR, CES1, NRF1, TMEM181, CCNB2, ROBO2, MOGAT1, CD69, CBFA2T3, CACNB2, CMTM8, C4BPA, STRBP, CTTNBP2, LRP8, HS3ST1, RAF1, OTOP2, EXOC4, WNK1, MYOM3,
RRH, MYB, DAP, CHP1, CCR4, SGSM2, FCRL5, YBX1, RSBN1L, FAF1, TFCP2, HERC2, OR9A4, SENP1, NTN4, WDR74, LDLRAD4, ANKS6, SNX25, ZDBF2, GPR155, ESRP1, ELMO1, CHRM5, KIR3DP1,
CD163L1, ACSF2, KSR1, WDR20, STX1A, NALCN, SUCLA2, MAP9, EGLN1, KDM4B, STYX, HTR1F, MCCC1, MICALL2, FLG2, GPATCH2, NT5C1A, KANSL2, CDH22, FCHSD2, WWOX, ZNF778, ATL2, CMC1, GIMAP7,
VAT1L, TRPC5, SLMAP, HHIPL2, EIF2A, CDC5L, RASGRF2, CFAP410, ACTL6A, HIPK2, RUNX2, BICD1, GRAMD2B, LAPTM4B, MYO10, SNU13, PPP1R36, AHSP, ZDHHC6, DYRK2, ARHGAP27, ADGRE4P, FOXN4, DNAH9, CWH43,
TIPE1, L3MBTL4, RIMS4, OXNAD1, CMIP, SPATA20, CD200R1, TEX101, PPP2R5C, ANKRD45, TBC1D9, PCP4, RAB19, ADAD1, NRCAM, DHX30, PYY, DLC1, UNC5C, PRCC, GALNT17, TMPRSS15, ULK4, GPBP1, AMMECR1L,
MCPH1, GARIN1A, PRXL2C, RANBP10, FBXO36, ARHGEF4, TGFBR2, B4GALT5, PRR14L, C9orf40, MEIS1, LMO7, TIPE3, ADIPOQ, AOX1, SFPQ, HINT1, ZNF112, TNFSF4, DYNC1I1, LY86, BBX, TSLIG3A, IL17RD, CACNA1D,
TYW1, JAKMIP2, SCRN1, KCNQ1, ZNF875, FCF1, SAMD3, ARMC1, USP34, CNOT11, MMD, SYT12, GABBR2, EN1, NELL1, TTC13, MSL2, GBA3, TMEM154, MAB21L4, PRR11, EYA2, SLC25A32, PDHX, TMEM92,
ADGRL2, LEO1, OR4F29, ZBTB7C, SNN, GALP, TMEM260, CR2, UBE2V1, ADGRL3, OVCH1, RILPL1, OR2A25, SLC16A1, MOSMO, RUFY4, TNNI3K, ST7, ZMYM1, BTNL9, PLPP3, TCF23, MYO3A, WEE2, AGRP,
PPP1R8, SAMHD1, ING3, NKTR, NAV2, SRRM2, DCUN1D3, ABCB4, BEND4, TSSK3, CHD7, ZNF483, OR13C4, ZNF565, RMI1, DOCK3, STAC, HTT, PAN2, CAPSL, WIPF3, CASR, SEC61A1, KIAA0087, CDKAL1,
GRM1, OSBP2, ZNF782, SLC10A7, INF2, ATXN3, AK5, TRIM27, MRPS17, ARMC2, SMAD5-AS1, GRIK1, XPA, DKFZP434J0226, SMARCC1, NEK1, CSMD1, SFTA1P, SFR1, SERP2, HTR1E, CCSER1, ZNF10, FAM66C, CHMP3,
PLPPR5, UBAC2, CARD11, HERC1, KCNK18, ALDH4A1, RPS6KC1, PLPP4, REEP5, CHFR, RHBDD2, LRRC2, COP1, AKR1D1, NAA16, PDE6H, DIS3L2, KIAA1958, LOXHD1, MYLK3, OSR1, ZNF678, WASL, PPIF, GH2,
PPID, SYCP1, ANKRD44, BATF, ITGB4, ALDH1L2, IL12B, SPCS3, SPRY1, MAB21L3, TNFSF15, HSD17B12, GLIS3, ZFPM2, OR2G6, METTL6, JAG2, NOL4, MGAT5B, TUSC3, DLG1, MTCL1, MAN2B2, REG4, HIBADH,
GPR149, GLT8D1, C14orf132, AMIGO2, CWC27, KIF20B, TUBB3, RHBG, KLHL31, APC, MAP2, CNTN6, UBXN10, KDM4A, ANGPT1, DCSTAMP, MIA, PRKAR2A, RHBDD1, RBSN, ADAMTS16, GK5, ADRA2A, ANK3, SEMA5A,
SNRNP40, FAM27E5, RBFOX3, GRM4, RAB40B, MBOAT2, KIAA0040, CDK5RAP2, PCBP1, EPHX3, C1orf185, AKNAD1, SELENOT, YIPF7, MERTK, UNC5D, STXBP4, DKFZP586I1420, ELANE, EPHA10, ARID4A, GEMIN8, POFUT1, AP2S1, ETAA1,
SDK2, LOC440040, ZNF239, RFPL4B, NIBAN1, ADGRF4, NBR1, TNIP1, MGMT, WDR26, ZC3H7B, OR2AG2, BST2, IL40, EFEMP1, VWA5B1, EZH2, SNTA1, EXOC1, FN1, PRSS54, MBTD1, FBXW10, CBLC, DCC,
CDH26, FST, FN3K, REG3A, AGT, UNC93A, AQP6, SLC8A3, DOCK5, TCF3, POTEE, BEST3, BCAS3, VAPA, E2F3, ABCA15P, ABCA17P, DYM, PDE11A, CDH10, ILDR2, PUS7, EP400, A4GNT, GPR78,
PIK3C2B, RPGRIP1L, HLA-DMB, GRK7, SUCLG1, IL23R, ZNF287, SLAIN2, COL13A1, ZFPM1, CD164, PDE1A, TEKT3, GGT8P, KCTD16, RAB42, SLC6A1, ZMYM4, HIGD1A, MAGI2, TEKT4, EFNA1, IBA57, CORO2A, HS3ST4,
AZI2, FIGN, BBS9, PTK2, MLH1, ASCC3, SOX5, CFAP251, DRAM2, CNDP2, PIKFYVE, PKP1, ITGB3, ASXL1, PIF1, LIG4, RNF2, FAM13C, RNF217-AS1, TANC2, ANG, RELCH, CRYZL1, PKP2, STON2,
USP29, GPM6A, GNAI1, PACC1, TMEM38B, MST1R, PI4K2A, PTP4A2, ABCC12, ZNF618, PSMD14, MAEA, KLF14, TMPRSS12, PPP2R2A, MEMO1, CXCL12, IRF8, TNKS, UBQLNL, ARB2A, BCL9, SLC35E3, ALK, MYLK,
LHPP, TMTC2, XRN1, TRIM37, SMAD1, GAL3ST2, OTUD7A, CAMKMT, NEO1, TAFA5, XIRP2, XPNPEP1, GJC2, DDX11, DPP6, EPHB2, GBF1, COPZ1, PDIA5, SUSD5, DGKD, ASTN2, STARD6, ANKRD40, PDE1C,
PPP1CC, TAF2, DHRS3, SETD5, CPXM2, MOB3B, LINC01553, RPS6KB1, ADGRG1, AKAP9, CLMB, BLOC1S6, MYH1, ITPRIPL1, FERD3L, CEP57, NUP160, NRBP1, PART1, FBXO25, GSTA1, GPI, RYBP, ZNF423, ANKAR,
NACA2, PAPSS2, SSH2, GMEB2, COPS7B, GGCT, MAT1A, MRTFA, ENTREP2, GTF2E1, PILRA, SRI, NPHP4, ZBBX, PPARA, CRYGB, GRIA1, EFNA5, GLI3, CWC22, GPR158, FAN1, SGTA, RAD17, HDAC9,
MMP19, KAT6A, LCP1, PRICKLE1, SGCZ, SLC26A7, C5orf52, SLC2A2, KLHL32, NCAPG2, SH2D3C, BASP1, SEZ6, ZNF608, SPTB, TNFRSF14, FANCL, H2AJ, HPR, SLIT3, GALNTL6, SPMIP3, CGNL1, HMOX2, OXSM,
GP6, CENPO, POU6F2, PELI2, GCC1, ERC2, F13B, BRD1, CYP2R1, PTPN5, COL16A1, GOT2, LYRM1, CALU, NEB, GPRC5B, IRF1, DRC11, ZNF600, ALB, PLEKHA7, DOCK7, SFMBT1, LPO, KANSL1,
LARP1B, STAT6, SSPOP, PPBPP2, RNF157, GALNTL5, FBXO38, FBXO4, SESN1, POLR1A, ARHGAP17, TIMP2, CPLX1, PLB1, GALM, CUL3, SKAP2, ADAM30, NXPE1, NPR3, ZNF496, FAR2, ANKIB1, TMEM156, HMMR,
TMEM267, KCNA1, IL36R, VPS41, RAPGEF5, SENP5, CABCOCO1, PRUNE2, ARID1B, INPP5F, ACVR1B, PPME1, CAB39, TRAF5, CPNE4, KLHL29, PRTG, RTL4, UBR4, SLC7A5P2, GBE1, CXXC1, CPEB1, HYAL2, COTL1,
PIK3R3, LINC00301, IPMK, XPO1, PTPRE, SPATA6, CTBP2, WWTR1, PALM2AKAP2, SUB1, RND2, RARS2, EPHA6, RFX2, SOHLH2, RBM19, EEIG1, ELOVL7, OSBPL6, LRRFIP1, FAT3, THSD4, RGPD5, COMMD1, LSM5,
PIPSL, HSBP1, NRDE2, FXYD4, ATP11B, GPHN, CFAP52, CABP1, DNMT1, STAG3L4, ARHGEF18, SENP7, EYA3, DCAF13, STRIP2, CES4A, MARCO, MVB12A, GNAL, IRF2BP2, FBXO34, RGL1, PDE4B, MAST2, PLA2G2E,
TGFBR3, SLC12A5, RBPJ, HYKK, MZF1, TNFRSF10D, WASH2P, COL6A3, PSMA8, PLEKHG1, NKAIN3, MRGPRX1, OTOS, THBS2, CLTB, FGF14, CTSG, PARP11, CACNG4, TSPAN12, LRBA, PRG1, EGFR, ST6GALNAC3, BCL2L15,
UGGT2, PGM5, SAP30L, COPG2, LINC00244, TASP1, RPN2, LPCAT3, IRX1, SNX29, PLXNA2, MCM5, PMPCA, CACNA1C, VAV1, CABLES1, JAGN1, AURKB, ARID1A, ART3, SWAP70, KPNA2, ITPRID2, EIF3H, PID1,
NUDCD1, IL27, BTC, VPS13D, CYRIA, ABCA13, RASGEF1A, NKAIN2, TEX44, FSHR, KCTD19, LHFPL6, C10orf71, SOAT2, TTBK2, NF1, MTUS1, TCF7L1, CDCA4, FABP6, ANGEL2, IRX4, AUH, IRX5, OR12D2,
FAM131C, RMST, CNTN5, NDST4, RAMP1, RUMY1, NSD3, CD276, ZNF208, RARB, RBBP5, ZNF835, SLC38A9, CCDC80, NFKBIZ, ILF3, SPAG16, GPC6, CTDSPL2, ONECUT3, SIGLEC6, ACSL1, CFAP74, SULF1, OR52N2,
TSPYL5, MBOAT1, GPSM2, DUSP8, ADD3, YIPF5, MSRA, CDH4, LOC285692, NCOR2, OR5B12, CHCHD6, NEDD4, CCL8, HTR2A, SHC2, CCR7, SLC24A2, TMEM105, NUP214, RPL37A, OXR1, CSMD2, CBX4, SMYD1,
ARID4B, KIAA1755, MAPKAPK5-AS1, MEF2B, ADAMTS18, MISP, TMOD3, RUBCN, NUP37, WTIP, ATXN7L3, CDH2, SNORD123, ZBTB20, IRS1, CCDC88B, IMPG2, EPHA2, CYP2A6, DKK1, KANSL1L, FRK, IER5, SYT16, APPL2,
RALGPS2, DMXL1, HPSE2, EGR3, FLJ32955, ANLN, SLC30A10, TFDP2, CAPZB, BDKRB2, AIDA, VDR, NRXN1, ZNF14, SLC35F1, EHF, PRIM1, MROH2B, TGDS, NBEAL1, SMCO2, FAM81B, SCFD2, AFTPH, IFT56,
FAR1, INO80E, MAP3K20, FAM149A, CACNA1I, USP13, LRP1B, ABCA11P, RNF38, CLECL1, LRP12, NPLOC4, FXN, PKN2, EPS15, RAD54B, AKAP12, GSPT1, DUSP18, AGMO, GALNT10, PCGF5, IL6R, OGFR, KDM5A,
DISP1, AHCY, MICAL2, DMPK, PEPD, SORBS1, APOB, TFB1M, DNAJC28, CCSER2, FER, OR1E1, WLS, B3GNT2, MRTFB, DST, KIF9, INTS13, PTGIS, SH3GLB1, UBN2, OSTN, PECAM1, MSMO1, SPDYA,
ADAR, SLC44A5, SPATA31E1, PRAC1, MMP15, NAV1, GADD45A, PACRG, CAV3, PRR5L, RAD51, SHMT1, FBRSL1, PEAK1, PAH, PPIP5K2, ACKR3, OTOP3, ACOT13, PHACTR1, PMF1, COPS8, TMX1, MSMB, SNX9,
MOAP1, SEM1, HTR2B, NPAS3, CNBP, ZC3H8, LOC441666, EMC10, SUN1, ADIPOR2, CAMK1D, RALB, GOLT1B, OR10G3, TNR, LOC146481, TTC9C, PLAAT3, YBX2, RNF144A, PHF20, TAF1C, NHSL3, IGSF1, DOCK8,
IQCF1, CNTNAP2, ZNF624, CCDC59, RIT2, DCDC2, KCNJ2, CDC42BPA, ANO5, CPAMD8, TMEM78, MSI2, RAD51B, SATB2, VPS33B, BICC1, RAP1BL, MYADML, SAMD4A, GLS, WSB2, BMP8B, ABI3BP, PATJ, OR7E156P,
A1CF, HCN1, OMA1, RIMS1, MKLN1, CIBAR1, SPATA46, ABLIM2, TRIO, PDCD5, GRXCR2, MED12L, MAP3K1, EFCAB7, CYP20A1, FHIP1A, LYPD6B, HOXC10, SNAP91, VANGL1, STX8, SLC29A1, RBPMS, ACAD10, CSN2,
PHEX, NTPCR, STRA8, LOXL3, SIX6, MAMDC2, DEFB109B, WDR70, MRPL35, EZR, CCDC198, TPO, PRSS38, SLC22A8, C8orf34, HSP90AB2P, RGS12, MDGA2, SLC35F6, NAP1L4, DMBX1, FLNB, SNRPE, CCDC39, HSP90B1,
DNM1P46, PTPRM, MZT1, AIG1, NLRP2, LYPD6, CYP2J2, SERGEF, TBC1D1, KIF19, SHANK2, SDK1, ADCY2, HSDL2, GPD1L, SPINK8, NDUFAB1, PEF1, H19, LAMA1, AP2B1, TFAP2E, MAS1, HS3ST3A1, OTUD7B,
RAP1B, GABRB2, CDHR2, THUMPD2, POTEB, STK24, GFRA2, TNS1, KLK7, DHRS9, GTF2B, IL7R, OPRL1, NPHP1, GOLGA5, PRKAG2, BCL11A, IGSF11, ZNF804B, BCL7A, ARID2, TIAM2, RBMS1, TXNRD1, RBM6,
FER1L6, CACNB4, PRKN, ZNF841, RAB5A, SLC30A4, TBXAS1, DCAF4L1, ELOVL1, EML4, TBX22, SIAH3, ANO10, GRAMD1A, C12orf42, GALNT3, MANBAL, EXTL3, LOC283856, SLC20A2, EIF4B, PARN, SCN7A, CNGA3, CACNA2D1,
SPINK2, ZFP36L2, PSMB1, ASB4, ARHGAP39, COL8A1, CEP170, ZFP42, OR5F1, DEGS2, ZNF512, SRBD1, NR2C1, EPHB3, MYO9B, YTHDF1, FREM1, GALNT5, KPNA4, LINC02915, RNF150, SIRT4, GRM8, CTDSPL, SEMA3A,
TLX1, FMNL2, SCFD1, PDIA6, MIS18A, FGGY, ANKRD1, PTPRU, TBC1D4, PDZRN4, SEC24D, SYNE2, YPEL2, LINC02693, GAPVD1, FGF12, TRA2B, SULT1C3, SPIDR, COBL, ZDHHC14, DLX4, SSPN, ERAP2, NHLH2,
CECR2, PTPN4, LCN2, LGALS13, FANCC, NLRP11, CLCN6, RAET1G, ADAMTS6, IL1RAPL1, LPAL2, RGS1, DROSHA, SLC48A1, SLC47A2, HTR1D, PRL, SNAP25, TBC1D5, ANKRD33, MAP3K5, MIR1-1HG, ROR1, TMEFF1, COPA,
SNHG20, PCMTD1, AMZ1, LINC00242, SPTY2D1, MYCL, PEX5, SMPDL3A, ANKHD1, CD33, RBP4, SOX11, MRPL45, USP47, EPSTI1, ZNF165, PPP1R3A, TANGO6, IGF2R, STMN1, CRYBG2, ANKRD34C, STT3B, FRS3, FAM241B,
ERICH6, CLMP, NLRP12, ATP8B4, C8B, KIF21A, EIF4G3, TBC1D22A, FANK1, GPR180, MYH14, LBH, KSR2, UCHL3, ARSJ, NANS, DPYD, CASK, ATP13A4, OR8K5, ERCC6, GLRB, CCDC6, SORCS3, MTSS1,
BBOX1, GFRA1, FAM89A, RARRES1, SEMA3F, EIF3L, HERPUD2, DEUP1, MORC3, SYT13, DUSP1, VPS35, SEZ6L, PRKAB2, MOCS2, LLGL2, ABTB2, TF, ZNF780A, SAMTOR, DNAJC25, VWA3A, THAP6, RUNX3, CYP4F11,
THRB, PNO1, RPS6KA3, RXFP1, MBTPS2, PDS5A, GJA1, RBM46, DLGAP2, GCFC2, CDC42EP3, IGSF21, ARL8B, POLR2G, MACF1, CCR3, EPB41L2, CRIM1, LRRTM4, UGT2B10, PCNX1, CDH9, SPEG, AFF2, MUC17,
DAW1, FRG2C, AASS, CNRIP1, CASP8, COL4A2, AGL, NTNG1, SH3BP4, RASGRP3, ANKRD11, C17orf100, SLC46A3, HK1, SH3BGR, CTH, SGO1, ACO2, C1QB, MYH13, EPHA4, CHST11, CTPS1, TPD52, PHF21A,
IKZF2, ADGRD1, SERINC5, LCT, ZRANB3, ACMSD, SGK2, ERMN, NCAPG, WASHC2A, ZC3H11A, SNX16, DOCK1, NUP205, GRK3, WASHC1, IKZF1, FOXL1, AGTPBP1, ADAM29, MITF, KC6, UBE2R2, NEK11, OR8U8,
PHLPP2, CRYBB1, BMPR2, OR2T12, ADAM28, IKBKE, COLEC11, MDH1, ERAP1, TMEM131, STK32B, FOXP1, RAB23, ZMAT4, SNTG2, C11orf86, ZNF555, POLR2J4, MSRB3, MYH8, MAP1LC3B2, TP53INP1, METTL21A, CCL26, PSG2

Set: TCF4
transcription factor 4. This gene encodes transcription factor 4, a basic helix-loop-helix transcription factor. The encoded protein recognizes an Ephrussi-box ('E-box') binding site ('CANNTG') - a motif first identified in immunoglobulin enhancers. This gene is broadly expressed, and may play an important role in nervous system development. Defects in this gene are a cause of Pitt-Hopkins syndrome. Multiple alternatively spliced transcript variants that encode different proteins have been described. [provided by RefSeq, Aug 2011] (NCBI Entrez Gene Database, 6925)
Link: http://www.ncbi.nlm.nih.gov/gene/6925
